# Mfap3

Organism: Mus musculus
Source: miEAA, NPInter mature

microRNAs (10):
- mmu-miR-1191a
- mmu-miR-184-3p
- mmu-miR-1955-5p
- mmu-miR-1970
- mmu-miR-200c-3p
- mmu-miR-322-3p
- mmu-miR-377-3p
- mmu-miR-466k
- mmu-miR-509-3p
- mmu-miR-6240
